Organism: Homo sapiens
Source: Harmonizome dataset GeneRIF Biological Term Annotations
Set type: biological term
Association: gene-biological term associations from literature-supported statements describing functions of genes
Measurement: association by literature curation

Genes (36):
AAMP, ADORA2B, AGER, ARHGEF1, CCL11, CX3CL1, EGFR, ETS1, F2RL3, FADS1, FADS2, GHSR, MMP9, NFKB1, NME2, NR4A2, P2RX1, PRKCD, PRKCH, PTGDR, PTGER2, PTGER3, PTGER4, PTGIR, PTGS1,
PTGS2, RAB11FIP1, RAC1, SIVA1, TBXA2R, TBXAS1, TLR2, TLR4, TP53, VWF, WT1

Gene list: thromboxane
A class of oxygenated oxane derivatives, originally derived from prostaglandin precursors in platelets, that stimulate aggregation of platelets and constriction of blood vessels. (Chemical Entities of Biological Interest Ontology, CHEBI_26995)
